# pyrimidine-containing compound metabolic process

Organism: Schizosaccharomyces pombe
Source: Gene Ontology annotations
Aspect: biological process
Evidence codes: IEA electronic annotation

The chemical reactions and pathways involving a pyrimidine-containing compound, i.e. any compound that contains pyrimidine or a formal derivative thereof.

Genes annotated directly (1):
- cdd1 (cytidine deaminase Ccd1): involved in, IEA

Further genes annotated to more specific terms (38):
SPOM_SPAC1B3.01C, dcd1, suc22, urg2, ynd1, urh1, ura6, ura4, arg5, ura3, tnr3, pud1, SPOM_SPBC800.11, nmt1, SPOM_SPAC24B11.05, cts1, urh2, SPOM_SPBC1861.05, pho4, thi201, thi2, ura5, ura2, yfh7, spd1,
dut1, thi20, tmp1, SPOM_SPCC18B5.05C, ndk1, uck2, thi4, urk1, ura1, hal3, SPOM_SPCC1020.07, SPOM_SPCC965.14C, cdc22

Identifier: GO:0072527
Synonyms: pyrimidine and derivative metabolic process; pyrimidine-containing compound metabolism
Parent terms: is a metabolic process
Child terms with annotated genes: pyrimidine nucleobase metabolic process (15); pyrimidine nucleoside metabolic process (9); pyrimidine nucleotide metabolic process (22); thiamine-containing compound metabolic process (8); pyrimidine-containing compound biosynthetic process (35); pyrimidine-containing compound catabolic process (6)
